HEPACAM2 (Homo sapiens): relations recorded in curated interaction databases

HEPACAM2 interacts with ACVR1B (BioGRID) [PMID 26186194]; ACVR2A (IntAct/BioGRID) [PMID 26186194, 28514442]; ACVR2B (IntAct/BioGRID) [PMID 28514442]; ATP13A1 (BioGRID) [PMID 33961781]; BMPR1A (IntAct/BioGRID) [PMID 26186194, 28514442, 33961781]; CADM4 (IntAct/BioGRID) [PMID 26186194, 28514442, 33961781]; CD320 (BioGRID) [PMID 26186194, 33961781]; CERK (IntAct/BioGRID) [PMID 26186194, 28514442, 33961781]; CYB5R1 (IntAct/BioGRID) [PMID 26186194, 28514442, 33961781]; DNAJC11 (BioGRID) [PMID 26186194]; EDEM2 (IntAct/BioGRID) [PMID 26186194, 28514442, 33961781]; EHD4 (BioGRID) [PMID 26186194]; ERO1B (IntAct/BioGRID) [PMID 26186194, 28514442, 33961781]; FGFR1 (IntAct/BioGRID) [PMID 26186194, 28514442, 33961781]; HMGCR (BioGRID) [PMID 26186194]; LGALS1 (IntAct/BioGRID) [PMID 26186194, 28514442]; LGR4 (IntAct/BioGRID) [PMID 28514442]; LRP10 (IntAct/BioGRID) [PMID 26186194, 28514442, 33961781]; MAD2L2 (IntAct/BioGRID) [PMID 26186194, 28514442, 33961781]; MAP4K4 (IntAct/BioGRID) [PMID 26186194, 28514442, 33961781]; MFAP3 (IntAct/BioGRID) [PMID 26186194, 28514442, 33961781]; NAT14 (IntAct/BioGRID) [PMID 26186194, 28514442, 33961781]; NDFIP1 (IntAct/BioGRID) [PMID 26186194, 28514442, 33961781]; PIK3R2 (BioGRID) [PMID 26186194, 33961781]; PIK3R3 (BioGRID) [PMID 26186194].
HEPACAM2 interacts with PLEKHH3 (BioGRID) [PMID 26186194, 33961781]; PTPRF (IntAct/BioGRID) [PMID 26186194, 28514442, 33961781]; PTPRS (IntAct/BioGRID) [PMID 26186194, 28514442, 33961781]; RAB18 (BioGRID) [PMID 26186194]; RDH11 (BioGRID) [PMID 26186194]; RELT (IntAct/BioGRID) [PMID 26186194, 28514442, 33961781]; RNF149 (IntAct/BioGRID) [PMID 26186194, 28514442, 33961781]; STARD3 (BioGRID) [PMID 26186194]; TNFRSF10B (IntAct/BioGRID) [PMID 26186194, 28514442, 33961781]; UBR2 (IntAct/BioGRID) [PMID 28514442]; UGCG (IntAct/BioGRID) [PMID 26186194, 28514442, 33961781]; UPK3BL1 (BioGRID) [PMID 26186194]; WDR44 (BioGRID) [PMID 26186194].